# PMC2714185__F1

Organism: Homo sapiens
Source: Harmonizome dataset PFOCR Pathway Figure Associations 2023
Set type: pathway

Role of ATM in cellular responses (Pathway Figure Optical Character Recognition, )

Genes (10):
ATM, BRCA1, CDC25A, CDC25C, CDK2, FANCD2, MDC1, MDM2, MRE11, RAD50

Study: PMC2714185
Link: https://pfocr.wikipathways.org/figures/PMC2714185__F1.html
